# PMC5556226-medi-96-e7743-s003.xlsx-Up-Unnamed 0

Organism: Homo sapiens
Source: Enrichr library Rummagene signatures
Set type: gene sets mined from supplementary tables of open-access papers
Resource: https://rummagene.com/

Labelled up (110):
- ACE2 (angiotensin converting enzyme 2)
- ACSL4 (acyl-CoA synthetase long chain family member 4)
- ACSM2A (acyl-CoA synthetase medium chain family member 2A)
- ACSM2B (acyl-CoA synthetase medium chain family member 2B)
- ADAMTSL2 (ADAMTS like 2)
- AEBP1 (AE binding protein 1)
- AKR1B10 (aldo-keto reductase family 1 member B10)
- AKR1B15 (aldo-keto reductase family 1 member B15)
- ALPK2 (alpha kinase 2)
- ANKS1B (ankyrin repeat and sterile alpha motif domain containing 1B)
- ANXA13 (annexin A13)
- AQP1 (aquaporin 1 (Colton blood group))
- CA12 (carbonic anhydrase 12)
- CACNA1H (calcium voltage-gated channel subunit alpha1 H)
- CAMK1D (calcium/calmodulin dependent protein kinase ID)
- CDHR2 (cadherin related family member 2)
- CENPU (centromere protein U)
- CFTR (CF transmembrane conductance regulator)
- COL1A1 (collagen type I alpha 1 chain)
- COL1A2 (collagen type I alpha 2 chain)
- CXCL9 (C-X-C motif chemokine ligand 9)
- CYP4F22 (cytochrome P450 family 4 subfamily F member 22)
- CYP7A1 (cytochrome P450 family 7 subfamily A member 1)
- DMTN (dematin actin binding protein)
- DTL (denticleless E3 ubiquitin protein ligase adapter)
- DTNA (dystrobrevin alpha)
- ENO3 (enolase 3)
- EPHA3 (EPH receptor A3)
- FABP4 (fatty acid binding protein 4)
- FADS1 (fatty acid desaturase 1)
- FADS2 (fatty acid desaturase 2)
- FASN (fatty acid synthase)
- FAT1 (FAT atypical cadherin 1)
- FMO1 (flavin containing dimethylaniline monoxygenase 1)
- FNDC5 (fibronectin type III domain containing 5)
- FREM2 (FRAS1 related extracellular matrix 2)
- GABRE (gamma-aminobutyric acid type A receptor subunit epsilon)
- GALNT18 (polypeptide N-acetylgalactosaminyltransferase 18)
- GDPD4 (glycerophosphodiester phosphodiesterase domain containing 4)
- GINS1 (GINS complex subunit 1)
- GINS2 (GINS complex subunit 2)
- GOLM1 (golgi membrane protein 1)
- GPNMB (glycoprotein nmb)
- GRIA3 (glutamate ionotropic receptor AMPA type subunit 3)
- GRID1 (glutamate ionotropic receptor delta type subunit 1)
- HBB (hemoglobin subunit beta)
- HBD (hemoglobin subunit delta)
- HLA-DQA1 (major histocompatibility complex, class II, DQ alpha 1)
- HLA-DQA2 (major histocompatibility complex, class II, DQ alpha 2)
- HMGCS1 (3-hydroxy-3-methylglutaryl-CoA synthase 1)
- HPGD (15-hydroxyprostaglandin dehydrogenase)
- HYDIN (HYDIN axonemal central pair apparatus protein)
- IDO2 (indoleamine 2,3-dioxygenase 2)
- INHBE (inhibin subunit beta E)
- IP6K3 (inositol hexakisphosphate kinase 3)
- ISM1 (isthmin 1)
- ITGBL1 (integrin subunit beta like 1)
- LAMA3 (laminin subunit alpha 3)
- LGALS4 (galectin 4)
- LPL (lipoprotein lipase)
- LRRC31 (leucine rich repeat containing 31)
- LYZ (lysozyme)
- MACROH2A2 (macroH2A.2 histone)
- MAMDC4 (MAM domain containing 4)
- MCM2 (minichromosome maintenance complex component 2)
- MCM5 (minichromosome maintenance complex component 5)
- MCM6 (minichromosome maintenance complex component 6)
- MCTP2 (multiple C2 and transmembrane domain containing 2)
- ME1 (malic enzyme 1)
- MEP1B (meprin A subunit beta)
- MFAP4 (microfibril associated protein 4)
- MMP9 (matrix metallopeptidase 9)
- MOXD1 (monooxygenase DBH like 1)
- NCAM2 (neural cell adhesion molecule 2)
- NEBL (nebulette)
- NPBWR1 (neuropeptides B and W receptor 1)
- NPNT (nephronectin)
- OXT (oxytocin/neurophysin I prepropeptide)
- PDE11A (phosphodiesterase 11A)
- PEG10 (paternally expressed 10)
- PLIN1 (perilipin 1)
- PPIF (peptidylprolyl isomerase F)
- PRKAA2 (protein kinase AMP-activated catalytic subunit alpha 2)
- PRKCE (protein kinase C epsilon)
- RAPGEFL1 (Rap guanine nucleotide exchange factor like 1)
- RASEF (RAS and EF-hand domain containing)
- RPS6KA1 (ribosomal protein S6 kinase A1)
- SCD (stearoyl-CoA desaturase)
- SCUBE1 (signal peptide, CUB domain and EGF like domain containing 1)
- SEC14L3 (SEC14 like lipid binding 3)
- SGCB (sarcoglycan beta)
- SMPD3 (sphingomyelin phosphodiesterase 3)
- SNAP25 (synaptosome associated protein 25)
- SPP1 (secreted phosphoprotein 1)
- SQLE (squalene epoxidase)
- SRD5A2 (steroid 5 alpha-reductase 2)
- STMN2 (stathmin 2)
- SULF2 (sulfatase 2)
- SULT1C2 (sulfotransferase family 1C member 2)
- THRSP (thyroid hormone responsive)
- THSD7A (thrombospondin type 1 domain containing 7A)
- THY1 (Thy-1 cell surface antigen)
- TMEM154 (transmembrane protein 154)
- TMEM45B (transmembrane protein 45B)
- TREH (trehalase)
- TRHDE (thyrotropin releasing hormone degrading enzyme)
- TYMS (thymidylate synthetase)
- UGT2A3 (UDP glucuronosyltransferase family 2 member A3)
- VAMP1 (vesicle associated membrane protein 1)
- ZIC1 (Zic family zinc finger 1)

Study: PMC5556226
